Gene list: GOBP_POSITIVE_REGULATION_OF_T_CELL_TOLERANCE_INDUCTION
Species: Mus musculus
Database: MSigDB 2026.2.Mm, GO biological process
Description: positive regulation of T cell tolerance induction
Exact source: GO:0002666

Members (7):
Itch, Tgfbr2, Cblb, Cd3e, Ido1, Nr5a2, Foxp3
